PMC2956014__F2
Homo sapiens, Harmonizome dataset PFOCR Pathway Figure Associations 2023

Neutrophil apoptosis (Pathway Figure Optical Character Recognition, )

Study: PMC2956014
Link: https://pfocr.wikipathways.org/figures/PMC2956014__F2.html
Set type: pathway

Genes (11):
ENDOG, BID, TRAF2, TNF, XIAP, FADD, FAS, APAF1, MCL1, TRADD, BAX
